Gene list: positive regulation of keratinocyte differentiation
Species: Homo sapiens
Database: Harmonizome dataset GO Biological Process Annotations 2023
Description: Any process that activates or increases the frequency, rate or extent of keratinocyte differentiation. (Gene Ontology, GO_0045618)
Link: http://amigo.geneontology.org/amigo/term/GO_0045618
Set type: biological process
Association: gene-biological process associations from curated gene annotations
Measurement: association by literature curation

Genes (14):
- CYP27B1 (cytochrome P450 family 27 subfamily B member 1)
- ETV4 (ETS variant transcription factor 4)
- FOXC1 (forkhead box C1)
- IL20 (interleukin 20)
- MACROH2A1 (macroH2A.1 histone)
- MACROH2A2 (macroH2A.2 histone)
- MED1 (mediator complex subunit 1)
- NCOA3 (nuclear receptor coactivator 3)
- NME2 (NME/NM23 nucleoside diphosphate kinase 2)
- NUMA1 (nuclear mitotic apparatus protein 1)
- PLAAT4 (phospholipase A and acyltransferase 4)
- PRKCH (protein kinase C eta)
- TRIM16 (tripartite motif containing 16)
- ZBED2 (zinc finger BED-type containing 2)
